Factor: ZNF83 (zinc finger protein 83)
Species: Homo sapiens
Database: ChIP-Atlas target genes
Method: ChIP-seq peaks within 1 kb of the transcription start site, averaged over public experiments; at most 1,000 genes are listed

Genes ranked by mean peak score (1000):
NPAS4, XKR7, MTRNR2L2, IQSEC3, HTR5A, MTRNR2L8, UBE3C, UBN2, TMEM59, RPL27, MPND, FEM1A, P4HB, IFRD2, CALCOCO1, PGP, ARID4A, CPLX2, DOLPP1, RPS26, CELSR3, H2BC15, H2AC15, BABAM1, GTF2H4,
DDX23, POC1B-GALNT4, LRP6, PNPLA6, MMACHC, CCDC163, COQ8A, NCOA7, UCKL1, NUDCD1, VCPIP1, C8orf44-SGK3, NDUFAB1, GLRA1, BMAL1, PAFAH2, L1CAM, CYB5R4, CNOT1, MRPS23, CLPB, MPRIP, PHF12, WDPCP, MDH1,
EPHA10, INTS9, HMBOX1, ST3GAL2, SUMO3, LEMD2, AP2S1, CALR3, C19orf44, ZSCAN31, TSNAXIP1, RANBP10, FAN1, PRCC, HPCA, AHCYL2, MYCBP, RPL22, TSLIG1, RBBP4, BARHL1, FBXL19, KPNB1, BOD1, ZNF595,
TCEA2, CHGB, PANK4, KBTBD6, RAB37, DYNC2I1, CCDC59, CCNI, RGPD2, RGPD1, TMTC3, CEP290, CDK12, KLHDC10, MED15, RBL1, GSPT1, BANP, HIKESHI, CHMP4B, SMARCAL1, INO80, MTF2, MYCL, NPRL2,
CYB561D2, HM13, RANBP3, TSSC4, PUS10, PEX13, RNF130, TMEM167B, INSM2, ZWILCH, RPL4, CYCS, YARS1, S100PBP, C1orf159, UNK, WBP2, SUMO2, KDM3A, AP2A2, SIRT4, USP35, KCTD21, CCDC146, ZNF444,
DCP1B, AJUBA, CSTF1, AURKA, INVS, ERP44, SMARCA4, AP1G1, RPS11, ATF4, RALBP1, GALC, KDM8, MAD1L1, UBC, OR2B2, NOP14, GRK4, CYP51A1, TMEM115, ZFYVE1, TMEM248, RIC8B, ALG6, CXXC1,
IFRD1, EIF2B3, GSTA4, CTDP1, SLC35B4, ZNHIT3, PHB1, SCNM1, LYSMD1, CCDC88A, ZBTB14, LACTB, WTAP, SOD2, RWDD1, LARS1, PSMD3, ING3, SRRM3, GP1BB, TFPT, SNAP25, PRPF31, UFD1, CDC45,
CALM2, CRTC2, PPRC1, FBXW11, SNX5, MGME1, UTP11, MRPL24, RPIA, NUF2, IFTAP, TM9SF4, SNRPB2, SRSF10, PTPN4, RPGRIP1L, FTO, SPOP, KCTD9, CDCA2, AKR1E2, GBA1, PLEKHF2, TMEM18, NDUFA5,
SLC39A3, TTC13, SUGP1, MAU2, CCDC124, TSC1, GFI1B, SCRT1, ZNF56P, RBSN, PPP5D1P, CALM3, IREB2, SLC4A2, ANKS6, AHCTF1, VPS50, MPV17L2, HEPACAM2, GINS3, STAT6, MTRNR2L9, BUB1B, SCAF1, DYNC1I2,
BTRC, CDC5L, NMT1, DCAKD, METTL3, LUC7L2, RAB29, CASC3, ZFYVE19, DNAJC17, STAU2, SRCAP, PPP1R12B, LOC730183, SLC25A11, RNF167, PSMD5, FASTKD1, PPP1R13L, PSMA1, STRIP1, USP31, PIKFYVE, GABPB1, ANO10,
NUDT9, PEMT, MRPS15, VIPAS39, THRAP3, SOX6, C11orf58, AHSA1, MIER1, C1orf174, PEAK1, HMG20A, AURKAIP1, GPR137, COPS4, RIF1, LHFPL5, USF2, HSPA13, KDM5A, CCDC77, TDRKH, SF3A3, RPP40, MICOS13,
HSD11B1L, ZKSCAN2, MAP3K8, HES3, KMT2D, TTC32, CCT8, C17orf58, MAPK8IP2, CCDC90B, TTC33, SEPTIN7, JOSD2, SNX29, DFFA, PDE4A, WDR74, KBTBD7, ZNF337, SCFD1, SPOCD1, ZNF335, HEMK2, SH3GL1, VPS72,
ZC3H6, PAXBP1, ZSCAN22, SCYL3, PARPBP, NUP37, NPPB, SUPT7L, SLC4A1AP, NUP214, MTHFSD, LSM5, ZW10, UBE2D3, BUB3, DYNC2I2, SMIM13, DCLRE1B, AP4B1, CNPY3, CLSTN1, TMEM242, CAMTA1, LST1, PSMD9,
NEDD1, HPD, RALGDS, TIMM21, FBXO15, OPLAH, UQCR11, UBR2, TRUB2, COQ4, CDK5, ZNF484, DNM1L, TEDC1, SUPT5H, CEP350, STX16, UBFD1, EARS2, QRICH1, PPP2R1A, H4C12, GNB1, LTA4H, STYXL1,
TRIP4, SLC29A3, CCNG2, SST, NME1-NME2, NME1, GRPEL2, ZFP1, FBXO48, APLF, TIGD1, EIF4E2, DSTYK, H4C3, CAND1, PNKD, AAMP, TIPIN, SNX17, ORMDL3, EIF2B4, ERCC6L2, LUC7L, QTRT2, PCBP2,
CCDC191, ABCF2, RABGAP1L, NCOA4, LEMD3, CCDC174, TMCO6, ATAD2, RPS7, STXBP4, COX11, GABPB2, MARCHF7, CFAP20, RTEL1, RBBP5, DAZAP1, PCIF1, EIF4A2, SLX4IP, PPP4R3B, ATF7-NPFF, ATF7, SNX12, PPIL2,
SCAMP5, OGDHL, FCSK, MEF2C, GSK3A, GPBP1L1, C2CD5, DENR, ATP5F1E, ZZZ3, TOP3B, ATP5MC2, ARF3, DHDDS, USP48, THAP1, NDUFS7, DMAP1, CEP128, PHF21A, CLTC, CACYBP, MTR, UBB, MRPL44,
MRPL40, HIRA, ASXL1, PRDX1, C6orf89, HERC1, SDCCAG8, CEP170, GDF11, FIS1, DESI2, WDR36, CTU1, PEX19, AP3S2, FGGY, ATXN7L2, UQCC4, FAM227B, DTWD1, PEX3, ADAT2, REXO2, TOR1AIP1, STK25,
PALB2, MRPL3, DCTN5, TFEB, NPEPPS, GPANK1, CSNK2B, BTBD10, TMEM209, RPS15A, ELOC, TNFAIP1, IFT20, RFC5, RMND1, RAB30, DCPH1, TRMT2A, SSBP1, RANBP1, NUDT13, KAT7, TUBGCP5, PTBP1, ADGRB3,
MOB1B, RC3H2, CTBP1, CNPY2, VGF, TRMO, OSCAR, NDUFA3, SEC22C, FCHSD2, TMEM69, TTI2, GUCA2A, CHCHD3, TMEM245, RAB1A, UBE2Q1, NBPF1, FAM185A, CABIN1, ZSCAN30, POLE3, C9orf43, OARD1, NFYA,
TOR1A, SZRD1, NLRX1, OTUD7A, H4C11, TBL1X, GFUS, DRG2, C19orf53, PBLD, HNRNPH3, FAM168B, IFT70A, PRKCSH, ODAD3, TXNDC9, EIF5B, PHIP, ITPR1, SNX16, ERGIC2, STAU1, SRSF6, PAK1IP1, C6orf52,
BRWD1, UBALD2, POLR2J3, SAYSD1, SEC11C, LTV1, CYB5R3, CHRNB2, ZNF225, GAB2, ZSWIM9, LIG1, RBM28, PRMT1, NOL7, AP3M2, SCGN, ZNF286A, RPS6, RPTOR, NUPR1, SYMPK, FOXA3, TEFM, CIC,
SPRED1, PTP4A3, EBAG9, TSC2, NTHL1, CCP110, PMS2, MTIF2, AIMP2, SPHK2, ZMPSTE24, PCNX3, COPS7B, DGCR8, TARBP2, MMADHC, RPL18, PA2G4, HEXIM2, FLYWCH1, DERL1, CDK5RAP2, SYDE2, RPL37, COX7C,
LZTR1, FYCO1, SETD1A, SRGAP2, RUMY1, SGF29, THOC1, SERPINI1, PDCD10, ARHGEF12, STK40, RPL12, MED23, LRSAM1, IST1, DUS3L, PTCD3, POLR1A, HSP90AB1, SLMAP, RPS14, IGF1R, TMCC3, SNRPE, RANBP2,
EXOC2, CREBL2, AATF, BEGAIN, TAF3, DPH1, USPL1, NCOA5, HMGB1, EIF2D, AKIRIN2, MARS1, ARHGAP9, SMIM10L1, PRH1-TAS2R14, LAMTOR5, TMEM101, WASF1, PRPSAP1, CDC40, SKA2, PRR11, GDAP1, RIOK2, BRAP,
ACAD10, GTF2H2C, TM2D2, ADAM9, TMEM160, KCNK12, ZNF391, KIAA1586, CCDC71, PTPRS, CHEK1, VPS29, RAD9B, WNK1, ILF3, RPL23A, RPL10A, DCAF10, COX16, NUP153, TRAPPC3, SKIL, PIGBOS1, PIGB, NOL11,
CSDE1, ZNF165, RABGGTA, PIK3R3, GALK2, COPS2, YWHAG, GORASP2, PHF13, AHCY, RANGAP1, DPY19L4, CCT2, GCFC2, CPPED1, SKIC3, ARSK, SLK, GTF2H2, ANKRD1, SMPD3, SEC22A, CLEC16A, KRR1, TMEM106B,
SIRT2, PIP4P1, NOC3L, NFKBIB, GTF2I, C12orf43, KIAA1191, ATR, ZBED11, GRHL1, CRKL, DNAJC11, RPS19, KDM7A, COPS7A, RPL5, RBM45, ZNF614, EIF3B, DHX40, ABCB8, ZNF180, PRKCA, NTAN1, B3GALNT2,
SLC39A9, SLC38A10, ERH, SDHAF3, ZCCHC7, UBQLN4, LAMTOR2, HECTD1, PRMT5, NKTR, AP2M1, ANKRD13C, ZNF37A, ZFP91, DNAJA3, SPAG16, CLP1, TCF3, NKIRAS1, TBX6, GPATCH3, DCTN2, BNIP3L, TMBIM4, RBM42,
CMTR2, CDKL3, ADSS2, ZSCAN25, ZNF518A, CHD7, ATP5MF-PTCD1, ATP5MF, SRRT, MAP3K11, FAM168A, SLC24A1, INTS14, SLC7A6OS, PRMT7, ENDOV, UBE2E3, SCG3, SRSF7, POLDIP3, EMSY, DHX8, CTNNB1, THADA, RFX1,
MLST8, NAT10, GATB, SNRPB, PDAP1, DTD2, BUD31, ATF2, TSEN15, SEC61A1, COXFA4, MRPL39, ZNF420, PES1, H2BC21, H2AC20, PCNA, WDR87, SRFBP1, SIPA1L3, XRRA1, SPCS2, ZNF74, ZDHHC12, MAPK14,
ITGB3BP, EFCAB7, STMN3, ERCC1, ALKBH2, TCAIM, RAMAC, NFYC, MRPL45, CYRIB, NCLN, EVI5, MLLT10, MARCHF4, GFER, ACAD9, CUTC, COX15, CCDC92B, ADO, SMG7, EIF1AD, CLK3, BANF1, MED11,
EIF4A3, COASY, SMURF1, KXD1, UBE2L3, SMCO4, NFE2, LRRC59, CIAO2A, ZNF350, RSPH3, ABCA3, ZNF23, RPS6KB2, POLD4, NRL, MPC2, DUS1L, DCAF6, UBAP2L, LTAP1, BAGE4, BAGE3, BAGE, TRIP12,
TMEM186, RTTN, PMM2, MARCHF2, FSIP1, FBXO36, TBC1D17, AKT1S1, SLC33A1, SRSF1, SLC35A1, GALM, ZFC3H1, THAP2, POLE4, TSFM, ATP5PO, ZCCHC4, XKR9, NDUFAF1, LACTB2, SDE2, PIM3, BROX, AIDA,
PIK3C2B, PEX26, NUP205, TYK2, STAT3, RRM1, FXN, ZNF585A, RACGAP1, KIFC1, WASHC2C, CD320, SIKE1, ZNF84, ZNF749, GPHN, TMEM258, SH2D5, RPS27, RAB8A, FEN1, CRADD, NDUFAF5, METTL2B, ESF1,
RPS13, MST1, GABPA, ATP5PF, PXT1, KCTD20, GTF2B, BIRC5, DDX19A, ZNF2, CAPN10, USP1, NUBP1, FUS, DCP1A, CRNKL1, CFAP61, WDR27, SMYD4, RPA1, GOSR2, C6orf120, WDR46, PFDN6, NRBF2,
KLHL12, HPS5, GTF2H1, UBAC1, GTF2H2C_2, DDX1, FDPS, ERCC4, KDM5C, ACBD6, SOS1, PMVK, MAD2L1BP, AAR2, ZNF473, VRK3, ZSCAN26, ZNF268, TRAPPC9, SEC22B, FASTKD2, CUTA, SRRM2, FAM133B, RPL15,
PGM2L1, PDE6D, RPS20, PI16, SEZ6, PSD, GTPBP10, GRK6, FBXL15, ZNF451, INTS12, GSTCD, EPC2, RBKS, BABAM2, ZNF26, RNF187, N4BP2L2, SRRD, POLM, HPS4, EIF2S2, CCAR2, DDX19B, CCNC,
SUFU, ACTR1A, ORC4, MBD5, DNAJB12, MXD1, SLC39A13, SLC25A20, PTP4A2, FOXO3B, VDAC3, SCRIB, KATNA1, CLPX, SKIC2, NELFE, MAGOHB, FBXO46, CWC25, RNASEH2C, MRTO4, EMC1, UMAD1, IFT70B, H4C15,
H4C14, CLPTM1, ZBTB45, MPI, CHRM4, CAP1, KDM1A, AARS2, TCERG1, SECISBP2L, RBM48, PTK2, PEX1, DDX49, COPE, AP3B2, YPEL1, FAM222A, SMG5, PPP2R5B, FRA10AC1, WASF2, RPL18A, GLIS2, CWC22
